Organism: Xenopus laevis
Source: Xenbase phenotype annotations

Genes whose perturbation gives this phenotype (2):
- hhex.L (hematopoietically expressed homeobox L homeolog): transgenesis PMID:10804173; mRNA injection PMID:10804173
- hhex.S (hematopoietically expressed homeobox S homeolog): mRNA injection PMID:10804173

Phenotype: abnormal development of anterior region
An abnormal development of the anterior region.
Identifier: XPO:0132410
